PIPOTIAZINE
Homo sapiens, Probes & Drugs

Targets (14):
- ADRA1A (adrenoceptor alpha 1A): cellular pActivity 8.49
- ADRA2A (adrenoceptor alpha 2A): biochemical pActivity 6.5
- CHRM1 (cholinergic receptor muscarinic 1): cellular pActivity 5.11
- CHRM2 (cholinergic receptor muscarinic 2): biochemical pActivity 5.76
- DRD1 (dopamine receptor D1): antagonist; biochemical pActivity 7.7
- DRD2 (dopamine receptor D2): antagonist; biochemical pActivity 9.7
- DRD3 (dopamine receptor D3): biochemical pActivity 8.52
- HTR1A (5-hydroxytryptamine receptor 1A): antagonist; biochemical pActivity 6.5
- HTR2A (5-hydroxytryptamine receptor 2A): antagonist
- KCNH2 (potassium voltage-gated channel subfamily H member 2): biochemical pActivity 6.41
- OPRM1 (opioid receptor mu 1): biochemical pActivity 5.47
- SLC6A2 (solute carrier family 6 member 2): biochemical pActivity 4.92
- SLC6A3 (solute carrier family 6 member 3): biochemical pActivity 5.05
- TBXA2R (thromboxane A2 receptor): cellular pActivity 4.8
